Lung-type I Pneumocyte
Homo sapiens, Enrichr library Tabula Sapiens

Set type: marker genes of a cell type
Resource: https://tabula-sapiens-portal.ds.czbiohub.org/

Genes (100):
ACTG1, ADIRF, AGER, ANXA2, APLP2, B2M, CAV1, CD55, CD63, CD9, CEACAM6, CYP4B1, DSTN, EEF1A1, EIF1, EMP2, FOS, FTH1, FTL, GPRC5A, GSTP1, H3-3B, HOPX, HSP90AA1, HSPA1A,
HSPB1, JUN, JUND, KLF6, KRT18, KRT19, KRT7, LGALS3, MGST1, MT-ATP6, MT-CO1, MT-CO2, MT-CO3, MT-CYB, MT-ND1, MT-ND2, MT-ND3, MT-ND4, MUC1, MYL12A, MYL12B, MYL6, NAPSA, NPC2, PGC,
PTMA, RAB11FIP1, RNASE1, RPL11, RPL12, RPL13A, RPL18, RPL18A, RPL19, RPL21, RPL28, RPL29, RPL3, RPL32, RPL34, RPL37, RPL37A, RPL41, RPL7A, RPL8, RPL9, RPLP1, RPLP2, RPS11, RPS14,
RPS16, RPS18, RPS19, RPS2, RPS20, RPS23, RPS24, RPS27, RPS27A, RPS28, RPS3, RPS4X, RPS6, RPS8, RPS9, S100A10, S100A6, SFTPA1, SFTPA2, SFTPB, SFTPC, SLPI, TMSB10, TMSB4X, TPT1
